# alveolar rhabdomyosarcoma

Organism: Caenorhabditis elegans
Source: Alliance of Genome Resources disease annotations
Evidence codes: IEA electronic annotation

A form of RHABDOMYOSARCOMA occurring mainly in adolescents and young adults, affecting muscles of the extremities, trunk, orbital region, etc. It is extremely malignant, metastasizing widely at an early stage. Few cures have been achieved and the prognosis is poor. 'Alveolar' refers to its microscopic appearance simulating the cells of the respiratory alveolus. (Holland et al., Cancer Medicine, 3d ed, p2188)

Associated genes (2):
- daf-16 (Forkhead box protein O): implicated via orthology, IEA based on FOXO1 (Hsa)
- pax-3 (Paired box protein 3 homolog): implicated via orthology, IEA based on PAX3 (Hsa), PAX7 (Hsa)

Identifier: DOID:4051
Synonyms: alveolar childhood rhabdomyosarcoma; alveolar rhabdomyosarcomas; FOXO1-RELATED CONDITION; pediatric alveolar rhabdomyosarcoma; rhabdomyosarcoma 2; RMS2
Parent terms: is a rhabdomyosarcoma
